GO term: cell budding
Species: Aspergillus nidulans FGSC A4
Database: Gene Ontology annotations
Description: A form of asexual reproduction, occurring in certain bacteria and fungi (e.g. yeasts) and some primitive animals in which an individual arises from a daughter cell formed by pinching off a part of the parent cell. The budlike outgrowths so formed may sometimes remain attached to the parent cell.
Identifier: GO:0007114
Parent terms: is a asexual reproduction; is a reproductive process in single-celled organism; is a cell division
Child terms with annotated genes: budding cell bud growth (4); axial cellular bud site selection (2); bipolar cellular bud site selection (3)
Aspect: biological process
Evidence codes: IEA electronic annotation

Genes annotated directly (1):
- ANIA_07562 (putative alpha-1,6-mannosyltransferase subunit): involved in, IEA

Further genes annotated to more specific terms (6):
- ANIA_04369 (guanine nucleotide exchange factor)
- ANIA_04685 (putative RAS small monomeric GTPase (Rsr1))
- ANIA_05529 (serine/threonine protein kinase CBK1)
- hymA (Mo25 family protein hymA)
- nap1 (histone chaperone NAP1)
- ste20
